Organism: Homo sapiens
Source: Rat Genome Database disease ontology annotations
Evidence codes: IEP expression pattern

Genes annotated directly (1):
- PTEN (phosphatase and tensin homolog): disease progression, IEP PMID:26916953

Disease: bladder squamous cell carcinoma
A carcinoma of bladder that is manifested in squamous cells of the bladder.
Identifier: DOID:3742
Parent terms: is a squamous cell carcinoma; is a bladder carcinoma
